Organism: Homo sapiens
Source: Enrichr library Rummagene signatures
Set type: gene sets mined from supplementary tables of open-access papers
Resource: https://rummagene.com/

Labelled up (391):
AAMP, AASDHPPT, ABCB1, ACCSL, ACTL6A, ACTR2, AHSA1, AKIRIN2, ALDH18A1, APOA1, APOC3, AQR, ARF4, ARHGAP11A, ARIH1, ARL6IP1, ARPIN, ART3, ASAP1, ASPM, ATG5, ATL2, AURKC, BAIAP2, BANF1,
BAZ1A, BCL2L10, BRCA2, BRD7, BTBD10, BUB1, BUB1B, BUB3, BYSL, C4A, C4B, C4B_2, C6, C7, C8G, C9, CAMK1, CASC3, CASP6, CBFB, CBLL1, CBLL2, CBX3, CCNB1, CCZ1,
CCZ1B, CDC123, CDC27, CDC40, CDC7, CDK11A, CDK11B, CDK9, CDKN2AIP, CENPE, CEP170, CEP44, CETN2, CHEK1, CHERP, CHMP2B, CKAP2, CLPX, CLYBL, CMTR1, COPG2, CRKL, CTAGE1, CTAGE15, CTAGE4,
CTAGE6, CTAGE8, CTAGE9, CTBP2, CTBS, CTNNB1, CTNNBL1, CTNND1, CTTN, CYB5B, DAB2IP, DBT, DCAF7, DCTPP1, DDX17, DDX21, DDX43, DHX30, DLG5, DNAJB4, DNMT1, DONSON, DPY30, DR1, DRAP1,
EIF4H, ENY2, ERH, ESPL1, ESS2, F11R, FBXL20, FDFT1, FEN1, FGA, FGG, FHIP1B, FMNL2, FUBP1, FYB2, FYN, GAR1, GCA, GFPT2, GLA, GLS2, GMNN, GNG2, GOLGA5, GOT1,
GTF2B, H1-8, H3-3A, H3-5, HELLS, HENMT1, HERC4, HMGB1, HMGB2, HMMR, HNRNPA1, HNRNPA1L2, HNRNPA1L3, HNRNPC, HNRNPCL1, HNRNPCL2, HNRNPCL4, HNRNPF, HNRNPR, HNRNPU, HP, HPR, HPX, HVCN1, IMPA1,
INHBA, INSRR, INTS3, IPO8, IQCB1, IRAG2, ISOC1, ITPRID2, JPH3, KANK1, KHDRBS2, KIF11, KIF14, KIF15, KIF18A, KIF20A, KIF20B, KIF23, KIF2C, KIF4A, KIF4B, KIFC1, KMT2C, KNSTRN, KPNA2,
KPNA7, KRT18, LAMB1, LEPROT, LIN28A, LLGL1, LMNB1, LONP2, LRRC40, LRRC42, LSR, LTV1, LZIC, MACROH2A2, MAP2K1, MAP2K7, MAPK14, MAPRE1, MASTL, MCM2, MCM6, MCMBP, MDK, MED6, MELK,
METTL14, METTL3, MIA2, MICU2, MKLN1, MKNK1, MORC3, MOS, MSH2, MSMO1, MTA3, MTRES1, MTREX, MTSS1, NANS, NAPRT, NBEAL2, NCOA2, NCOA3, NDC80, NEIL3, NGLY1, NPM1, NPM3, NUDT15,
NUF2, NUFIP2, NUP107, NUP133, NUP153, NUP160, NUP214, NUP35, NUP37, NUP42, NUP85, NUSAP1, ORC1, ORMDL1, PABPN1L, PACSIN2, PARL, PARP1, PBK, PCNA, PCNP, PITRM1, PLA2G4A, PLAA, PLK1,
PLRG1, PNP, POLR2A, POLR2C, POLR2J, POLR2J2, POLR2J3, PPIP5K2, PPP2CB, PPP2R1B, PPP4R3A, PRCP, PRKAR1A, PRKCH, PRPF3, PRPSAP2, PRRG1, PSMD5, PSMD9, PTTG1, PTTG2, PTTG3P, QKI, RAB21, RAB25,
RADIL, RAE1, RALA, RARS2, RBBP4, RBBP5, RBBP7, RBM17, RBM4B, RCBTB2, RCC2, RCN2, RCOR1, RFC4, RFK, RGS16, RHPN2, RHPN2P1, RMC1, RNF113A, RPS6KA4, SACM1L, SAP30, SASS6, SBDS,
SCAF8, SEMA4C, SF3A3, SGF29, SH2B1, SH3BGRL, SH3PXD2A, SIN3A, SKA1, SLBP, SLC1A5, SLC25A13, SMARCA5, SMC1B, SMCHD1, SMN1, SMN2, SMU1, SNRNP40, SNRPC, SNRPF, SNX2, SPAST, SPECC1L, SPTLC1,
SRSF4, SSB, STAT3, STK35, STK38, STX12, STX3, STX6, STX7, STXBP5L, SUMO2, SUPT5H, SYNCRIP, SYTL4, TACC3, TADA3, TAF5, TARDBP, TARS1, TBC1D15, TBCC, TCERG1, TERF2IP, TESC, THOC3,
TIAL1, TIPIN, TMED4, TMEM109, TMEM33, TNPO1, TRAPPC3, TRMT5, TTC5, TUBAL3, TXNDC9, TYMS, TYW1, TYW1B, U2AF2, UBAC2, UBE2C, UBE2H, UBE2I, UBE2W, UBXN4, UHRF2, USP25, VAMP7, VCAN,
VRK1, WBP11, WDHD1, WDR19, WDR45B, WEE2, WTAP, XAB2, XPC, XPO4, YAP1, ZDHHC13, ZFAND2A, ZFAND5, ZSWIM3, ZWINT

Gene set: PMC8859466-Table 3.xlsx-Up list-Gene Name
Study: PMC8859466
